Organism: Mus musculus
Source: CellMarker 2.0
Tissue: Kidney
Condition: normal

Marker genes (50):
- Cap1 (cyclase associated actin cytoskeleton regulatory protein 1): single-cell sequencing (PMID 29622724)
- Ccl5 (C-C motif chemokine ligand 5): experiment (PMID 35133983); single-cell sequencing (PMID 29622724)
- Ccnd2 (cyclin D2): single-cell sequencing (PMID 29622724)
- Cd7 (CD7 antigen): experiment (PMID 35133983)
- Chsy1 (chondroitin sulfate synthase 1): single-cell sequencing (PMID 29622724)
- Cma1 (chymase 1, mast cell): single-cell sequencing (PMID 29622724)
- Cst7 (cystatin F (leukocystatin)): single-cell sequencing (PMID 29622724)
- Ctla2b (cytotoxic T lymphocyte-associated protein 2 beta): single-cell sequencing (PMID 29622724)
- Ctsw (cathepsin W): single-cell sequencing (PMID 29622724)
- Dapk2 (death-associated protein kinase 2): single-cell sequencing (PMID 29622724)
- Dok2 (docking protein 2): single-cell sequencing (PMID 29622724)
- Dusp2 (dual specificity phosphatase 2): single-cell sequencing (PMID 29622724)
- Fasl (Fas ligand): single-cell sequencing (PMID 29622724)
- Gem (GTP binding protein overexpressed in skeletal muscle): single-cell sequencing (PMID 29622724)
- Gm19585 (predicted gene, 19585): single-cell sequencing (PMID 29622724)
- Gzma (granzyme A): experiment (PMID 32978267)
- Gzmb (granzyme B): single-cell sequencing (PMID 29622724)
- Hsd11b1 (hydroxysteroid 11-beta dehydrogenase 1): single-cell sequencing (PMID 29622724)
- Ifitm10 (interferon induced transmembrane protein 10): single-cell sequencing (PMID 29622724)
- Il18rap (interleukin 18 receptor accessory protein): single-cell sequencing (PMID 29622724)
- Irf8 (interferon regulatory factor 8): single-cell sequencing (PMID 29622724)
- Itgb2 (integrin beta 2): single-cell sequencing (PMID 29622724)
- Jak1 (Janus kinase 1): single-cell sequencing (PMID 29622724)
- Klra1 (killer cell lectin-like receptor, subfamily A, member 1): experiment (PMID 35133983); single-cell sequencing (PMID 29622724)
- Klra4 (killer cell lectin-like receptor, subfamily A, member 4): single-cell sequencing (PMID 29622724)
- Klra7 (killer cell lectin-like receptor, subfamily A, member 7): single-cell sequencing (PMID 29622724)
- Klra8 (killer cell lectin-like receptor, subfamily A, member 8): single-cell sequencing (PMID 29622724)
- Klra9 (killer cell lectin-like receptor subfamily A, member 9): single-cell sequencing (PMID 29622724)
- Klrb1a (killer cell lectin-like receptor subfamily B member 1A): single-cell sequencing (PMID 29622724)
- Klrb1b (killer cell lectin-like receptor subfamily B member 1B): single-cell sequencing (PMID 29622724)
- Klrb1c (killer cell lectin-like receptor subfamily B member 1C): experiment (PMID 34367152); single-cell sequencing (PMID 29622724)
- Klrb1f (killer cell lectin-like receptor subfamily B member 1F): single-cell sequencing (PMID 29622724)
- Klrc1 (killer cell lectin-like receptor subfamily C, member 1): single-cell sequencing (PMID 29622724)
- Klrc2 (killer cell lectin-like receptor subfamily C, member 2): single-cell sequencing (PMID 29622724)
- Klrd1 (killer cell lectin-like receptor, subfamily D, member 1): single-cell sequencing (PMID 29622724)
- Klre1 (killer cell lectin-like receptor family E member 1): single-cell sequencing (PMID 29622724)
- Klrk1 (killer cell lectin-like receptor subfamily K, member 1): single-cell sequencing (PMID 29622724)
- Lamb3 (laminin, beta 3): single-cell sequencing (PMID 29622724)
- Lfng (LFNG O-fucosylpeptide 3-beta-N-acetylglucosaminyltransferase): single-cell sequencing (PMID 29622724)
- Ncr1 (natural cytotoxicity triggering receptor 1): experiment (PMID 34367152); single-cell sequencing (PMID 29622724)
- Nkg7 (natural killer cell group 7 sequence): experiment (PMID 32487174, 34715018, 35133983); single-cell sequencing (PMID 29622724)
- Nrc1: experiment (PMID 35133983)
- Pole4 (polymerase (DNA-directed), epsilon 4 (p12 subunit)): single-cell sequencing (PMID 29622724)
- Prf1 (perforin 1 (pore forming protein)): single-cell sequencing (PMID 29622724)
- Samd3 (sterile alpha motif domain containing 3): single-cell sequencing (PMID 29622724)
- Tbx21 (T-box 21): single-cell sequencing (PMID 29622724)
- Txk (TXK tyrosine kinase): single-cell sequencing (PMID 29622724)
- Ugcg (UDP-glucose ceramide glucosyltransferase): single-cell sequencing (PMID 29622724)
- Vps37b (vacuolar protein sorting 37B): single-cell sequencing (PMID 29622724)
- Xcl1 (chemokine (C motif) ligand 1): experiment (PMID 35133983)

Cell type: Natural killer cell, Kidney
Cell Ontology: CL:0000623
Papers: Single-cell transcriptomics of the mouse kidney reveals potential cellular targets of kidney disease. Science (New York, N.Y.) 2018 (PMID 29622724) | Systematic assessment of tissue dissociation and storage biases in single-cell and single-nucleus RNA-seq workflows. Genome biology 2020 (PMID 32487174) | Kidney Single-Cell Atlas Reveals Myeloid Heterogeneity in Progression and Regression of Kidney Disease. Journal of the American Society of Nephrology : JASN 2020 (PMID 32978267) | Single-Cell RNA Sequencing Reveals the Immunological Profiles of Renal Allograft Rejection in Mice. Frontiers in immunology 2021 (PMID 34367152) | APOL1 risk variants in individuals of African genetic ancestry drive endothelial cell defects that exacerbate sepsis. Immunity 2021 (PMID 34715018) | Evidence of islet CADM1-mediated immune cell interactions during human type 1 diabetes. JCI insight 2022 (PMID 35133983)
